Organism: Homo sapiens
Source: DSigDB
Evidence: PubChem bioassay activity

Targets (4):
- HBB (hemoglobin subunit beta): Potency 0.7943 uM
- ATAD5 (ATPase family AAA domain containing 5): Potency 0.0397 uM; Potency 0.5607 uM; Potency 0.6869 uM; Potency 1.9893 uM
- TDP1 (tyrosyl-DNA phosphodiesterase 1): Potency 0.5805 uM; Potency 0.7308 uM
- TP53 (tumor protein p53): Potency 10.0 uM

Compound: 6-Methylmercaptopurine riboside
